Organism: Homo sapiens
Source: IntOGen compendium of mutational cancer drivers

Drivers (10):
- GNA11 (G protein subunit alpha 11): activating, (45% of 80 samples, TCGA_WXS_UM)
- FAT1 (FAT atypical cadherin 1): activating, (2% of 80 samples, TCGA_WXS_UM)
- APC (APC regulator of Wnt signaling pathway): activating, (2% of 80 samples, TCGA_WXS_UM)
- CYSLTR2 (cysteinyl leukotriene receptor 2): activating, (4% of 80 samples, TCGA_WXS_UM)
- SF3B1 (splicing factor 3b subunit 1): activating, (22% of 80 samples, TCGA_WXS_UM)
- GNAQ (G protein subunit alpha q): activating, (50% of 80 samples, TCGA_WXS_UM)
- BAP1 (BRCA1 associated deubiquitinase 1): loss of function, (12% of 80 samples, TCGA_WXS_UM)
- PPP2R1A (protein phosphatase 2 scaffold subunit Aalpha): activating, (2% of 80 samples, TCGA_WXS_UM)
- LRP1B (LDL receptor related protein 1B): activating, (2% of 80 samples, TCGA_WXS_UM)
- EIF1AX (eukaryotic translation initiation factor 1A X-linked): activating, (12% of 80 samples, TCGA_WXS_UM)

Gene list: Driver genes in UM
Parent terms: is a Cancer driver genes, all tumour types
